# BIM-BCL-2 complex

Organism: Canis lupus familiaris
Source: Gene Ontology annotations
Aspect: cellular component
Evidence codes: IBA biological aspect of ancestor

A heterodimeric protein complex consisting of BIM and BCL-2, members of the Bcl-2 family of anti- and proapoptotic regulators.

Genes annotated directly (1):
- BCL2L11 (BCL2 like 11): part of, IBA

Identifier: GO:0097141
Parent terms: is a Bcl-2 family protein complex
